Organism: Caenorhabditis elegans
Source: WormBase anatomy annotations

Genes expressed here (3):
- fozi-1 (Formin-homology and zinc finger domains protein 1): WBPaper00028855
- hlh-8 (Twist-related protein): WBPaper00003174
- unc-130 (Forkhead box protein unc-130): WBPaper00053366

Structure: M.vraa
Post-embryonic cell of pedigree M.vraa.
Identifier: WBbt:0007193
Parent terms: is a post-embryonic cell; is a body wall muscle cell from M lineage; is a VMR
